# Naive Cd4+ T Cell (id:445)

Organism: Homo sapiens
Source: Enrichr library HuBMAP ASCT plus B augmented w RNAseq Coexpression
Set type: marker genes of a cell type
Resource: https://hubmapconsortium.github.io/ccf-asct-reporter/

Genes (100):
ARHGAP30, ARHGAP9, BIN2, BTLA, CCR7, CD2, CD244, CD247, CD28, CD3D, CD3E, CD3G, CD40LG, CD48, CD5, CD52, CD53, CD6, CD69, CD8B, CD96, CEACAM21, CST7, CXCR3, CXorf65,
CYTIP, DOK2, DPEP2, GBP5, GIMAP5, GIMAP7, GMFG, GNLY, GPR171, GPR174, GPR65, GRAP2, GZMA, GZMB, GZMH, GZMK, HCST, ICOS, IL16, IL18RAP, IL2RB, IL2RG, ITGAL, JAML, KLRB1,
LCK, LCP2, LTB, MYO1G, NCR3, NKG7, P2RY10, PRF1, PTPRC, PTPRCAP, PYHIN1, RASAL3, RHOH, S1PR4, SASH3, SELL, SH2D1A, SIRPG, SIT1, SLAMF1, SLAMF6, SNX20, TAGAP, TBC1D10C, TBX21,
THEMIS, TIGIT, TNFSF8, TRAC, TRAF3IP3, TRAT1, TRAV12-2, TRAV12-3, TRAV13-1, TRAV17, TRAV4, TRBC1, TRBC2, TRBV19, TRBV2, TRBV20-1, TRBV29-1, TRBV5-1, TRBV6-5, TRBV7-2, TRBV7-9, TRDC, UBASH3A, VNN2, ZAP70
